Cell type: Mast cell, Colon, Colon Cancer
Species: Homo sapiens
Database: CellMarker 2.0
Cell Ontology: CL:0000097
Papers: Single-cell transcriptomic profiling unravels the adenoma-initiation role of protein tyrosine kinases during colorectal tumorigenesis. Signal transduction and targeted therapy 2022 (PMID 35221332)
Tissue: Colon
Condition: Colon Cancer

Marker genes (1):
- KIT (KIT proto-oncogene, receptor tyrosine kinase): experiment (PMID 35221332)
